# positive regulation of cold-induced thermogenesis

Organism: Canis lupus familiaris
Source: Gene Ontology annotations
Aspect: biological process
Evidence codes: IBA biological aspect of ancestor; IEA electronic annotation

Any process that activates or increases the frequency, rate or extent of cold-induced thermogenesis.

Genes annotated directly (4):
- TRPM8 (transient receptor potential cation channel subfamily M member 8): involved in, IBA; IEA
- UCP1 (uncoupling protein 1): involved in, IBA
- UCP2 (uncoupling protein 2): involved in, IBA; IEA
- UCP3 (uncoupling protein 3): involved in, IBA

Genes annotated directly: involved in, IEA (55):
JAK2, GJA1, G0S2, LEP, PRKAB1, KDM1A, ELOVL3, CNOT3, PEMT, LETMD1, ZNF516, PDGFC, LEPR, MFAP2, TRPV2, PLAC8B, DECR1, HDAC3, IL4R, THRA, HCRT, LCN2, OXTR, FH, OGT,
FGF21, CCR2, KDM6B, ZBTB7B, DBH, APPL2, ADRB2, CD36, GHRL, CEBPB, PPARGC1B, EPAS1, IL13, SYK, CMKLR1, DYNC1H1, ALPL, GPR3, PTH2R, STAT6, FFAR4, KSR2, CAV1, GRB10, GATM,
GNAS, ACHE, EBF2, PRLR, ADIPOR2

Identifier: GO:0120162
Parent terms: is a positive regulation of multicellular organismal process; is a regulation of cold-induced thermogenesis
Regulates: positively regulates cold-induced thermogenesis
